Organism: Drosophila melanogaster
Source: Alliance of Genome Resources disease annotations
Evidence codes: IEA electronic annotation

Associated genes (1):
- CG3857 (uncharacterized protein): implicated via orthology, IEA based on SMG9 (Hsa)

Further genes annotated to more specific terms (9):
- Dscam2 (Down syndrome cell adhesion molecule 2)
- PNKP (Polynucleotide kinase 3'-phosphatase)
- Dscam4 (Down syndrome cell adhesion molecule 4)
- Dscam3 (Down syndrome cell adhesion molecule 3)
- Setx (Senataxin)
- Dscam1 (Down syndrome cell adhesion molecule 1)
- Aptx (aprataxin)
- FoxP (Forkhead box P)
- CG13001 (uncharacterized protein)

Disease: apraxia
An agnosia that is a loss of the ability to map out physical actions in order to repeat them in functional activities.
Identifier: DOID:0060135
Synonyms: apraxia of phonation; apraxias; articulatory apraxia; Articulatory Dyspraxia; articulatory dyspraxias; CAS
Parent terms: is a agnosia; is a Psychomotor Disorders
Child terms with annotated genes: early-onset ataxia with oculomotor apraxia and hypoalbuminemia (1); spinocerebellar ataxia with axonal neuropathy 2 (1); Wieacker-Wolff syndrome (1); ocular motor apraxia, Cogan type (4); ataxia-oculomotor apraxia 4 (1); speech-language disorder-1 (1)
